chloride:bicarbonate antiporter activity
Macaca mulatta, Gene Ontology annotations

Enables the transfer of a solute or solutes from one side of a membrane to the other according to the reaction: chloride(in) + HCO3-(out) = chloride(out) + HCO3-(in).

Identifier: GO:0140900
Synonyms: bicarbonate:chloride antiporter activity; chloride:hydrogencarbonate antiporter activity
Parent terms: is a solute:inorganic anion antiporter activity; is a chloride transmembrane transporter activity; is a bicarbonate:monoatomic anion antiporter activity
Child terms with annotated genes: sodium,bicarbonate:chloride antiporter activity (3)
Aspect: molecular function
Evidence codes: IBA biological aspect of ancestor; IEA electronic annotation

Genes annotated directly (3):
- SLC26A11 (solute carrier family 26 member 11): enables, IEA
- SLC26A7 (solute carrier family 26 member 7): enables, IEA; IBA
- SLC4A9 (solute carrier family 4 member 9): enables, IEA

Genes annotated directly: enables, IBA (6):
- SLC26A2 (solute carrier family 26 member 2)
- SLC26A5 (solute carrier family 26 member 5)
- SLC26A8 (solute carrier family 26 member 8)
- SLC26A1 (solute carrier family 26 member 1)
- SLC26A9 (solute carrier family 26 member 9)
- SLC4A2 (solute carrier family 4 member 2)

Genes annotated directly: enables, IBA; IEA (4):
SLC26A3, SLC26A4, SLC26A6, SLC4A1

Further genes annotated to more specific terms (2):
SLC4A10, SLC4A8
